Relations of Homo sapiens METTL8 in curated interaction databases, through Pathway Commons

METTL8 interacts with APP (BioGRID) [PMID 21832049]; ARIH1 (BioGRID) [PMID 27565346]; CD44 (IntAct/BioGRID) [PMID 28514442, 33961781]; CD6 (BioGRID) [PMID 33961781]; COX8A (BioGRID) [PMID 34079125]; DCAF8 (IntAct/BioGRID) [PMID 28514442, 33961781]; DSCR9 (IntAct) [PMID 35914814]; HSPD1 (IntAct/BioGRID) [PMID 28514442]; LDHD (IntAct/BioGRID) [PMID 26496610]; SDC2 (IntAct/BioGRID) [PMID 28514442, 33961781]; SDC4 (BioGRID) [PMID 33961781]; SLC33A1 (IntAct/BioGRID) [PMID 26496610]; TRIM25 (BioGRID) [PMID 29117863]; TRIM26 (IntAct/BioGRID) [PMID 26496610]; TRIM44 (IntAct/BioGRID) [PMID 28514442]; TRIP13 (IntAct/BioGRID) [PMID 28514442, 33961781]; ZRANB1 (BioGRID) [PMID 35944360].